Gene set: hypothyroidism
Species: Homo sapiens
Database: Harmonizome dataset GAD Gene-Disease Associations
Description: A deficiency of thyroid hormone. (Experimental Factor Ontology, EFO_0004705)
Set type: disease
Association: gene-disease associations curated from genetic association studies
Measurement: genetic association by data aggregation from genome-wide association and other genetic association studies

Genes (21):
- TNF (tumor necrosis factor)
- SH2B3 (SH2B adaptor protein 3)
- LTA (lymphotoxin alpha)
- DIO1 (iodothyronine deiodinase 1)
- PDE8B (phosphodiesterase 8B)
- ASIC2 (acid sensing ion channel subunit 2)
- CTLA4 (cytotoxic T-lymphocyte associated protein 4)
- HLA-A (major histocompatibility complex, class I, A)
- C1QTNF6 (C1q and TNF related 6)
- HSPA1B (heat shock protein family A (Hsp70) member 1B)
- HLA-B (major histocompatibility complex, class I, B)
- TSHB (thyroid stimulating hormone subunit beta)
- TSHR (thyroid stimulating hormone receptor)
- DIO2 (iodothyronine deiodinase 2)
- MTF1 (metal regulatory transcription factor 1)
- INSR (insulin receptor)
- ZNF804B (zinc finger protein 804B)
- DIO3 (iodothyronine deiodinase 3)
- HSPA1L (heat shock protein family A (Hsp70) member 1 like)
- TPO (thyroid peroxidase)
- VAV3 (vav guanine nucleotide exchange factor 3)
